Organism: Caenorhabditis elegans
Source: WormBase anatomy annotations

Genes expressed here (4):
- ced-3 (Cell death protein 3 subunit p17): WBPaper00048973
- egl-18 (Putative transcription factor egl-18): WBPaper00004833
- elt-6 (Transcription factor elt-6): WBPaper00004833
- hcp-3 (Histone H3-like centromeric protein hcp-3): uncertain, WBPaper00005281

Genes expressed here: enriched, WBPaper00061340 (299):
ulp-3, ttr-54, lin-17, T02G5.15, sto-4, swsn-7, enpl-1, F13H10.9, nlr-1, F40G9.15, nhr-126, F57B1.6, skr-21, R12E2.8, F59E12.6, swsn-2.2, F47B8.3, spe-36, Y57G11C.36, C29E4.17, gpx-3, fbxb-17, exo-3, F33G12.3, syd-9,
twk-43, T05E12.6, C24H12.1, cdh-3, C06B8.7, F42H11.1, cyn-15, F49E11.2, gogo-1, fbxb-98, brd-1, cutl-11, rad-54.L2, hex-2, pha-2, F31A3.5, F26F4.8, M05B5.7, Y116A8C.20, nhr-239, C46A5.6, W04A8.3, egl-43, smf-1, ppm-1.D,
R07E3.7, F32D1.3, Y73E7A.1, fbxb-41, K09A9.8, dct-1, ceh-48, cank-26, let-522, cat-1, vmo-1, ajm-1, T01B6.1, citk-1, Y48E1C.2, zeel-1, fbxb-107, F48E3.6, T28D9.1, F58H1.5, ZK430.5, nmgp-1, nhr-59, BE0003N10.6, EEED8.2,
ccep-135, math-34, pitr-3, C17F4.8, cest-17, pqn-73, uig-1, kbp-2, C48D1.1, sgo-1, T19D12.1, gip-2, nep-16, T25D10.4, F40G9.6, kola-3, C03C10.5, F14B4.1, F19C6.3, K09C4.1, nhr-136, del-7, W04A8.4, frm-2, hil-2,
gtsf-1, B0432.8, Y45G5AM.7, unc-71, ZK783.7, K04G2.12, mob-3, htt-1, tsp-13, ogdh-2, col-99, Y39B6A.42, T16A9.3, fbxb-45, srg-13, F08G12.3, rab-37, gip-1, C14B1.2, srlf-35, H24K24.2, C30A5.4, pxd-1, eya-1, K01C8.2,
srr-4, fbxc-25, unc-86, C13F10.6, uev-3, W01D2.6, emc-5, fbxb-39, F23F1.10, K10H10.12, skr-19, hmg-1.2, C40A11.3, F48E8.4, rmif-2, F16F9.1, F28B4.4, skr-10, AH9.3, F58H1.7, Y39B6A.10, teg-4, del-8, F46C5.10, T04D3.5,
clik-3, T02E9.5, T02C1.2, decr-1.2, C24H12.2, lury-1, tiar-2, best-10, C40A11.4, dsb-3, F53G12.9, hil-7, nstp-5, clec-187, F19C6.4, H03E18.2, mpst-3, Y17G7B.18, twk-11, fbxa-137, C40A11.6, T04F3.3, fbxl-5, C26B9.1, Y56A3A.33,
zipt-3, T28D6.4, ZK1010.8, egl-46, nac-2, gln-6, ani-2, F53G12.8, ttx-3, nssp-25, spe-54, hlh-14, htz-1, ZK836.3, nhr-228, nhr-211, tmc-1, M01D1.12, his-40, glr-8, gcy-13, plp-1, T28B8.1, ncx-5, ugt-50,
mpst-2, F44E5.5, F23D12.4, fbxb-78, C38H2.2, atf-2, H12D21.6, cip-2A, T02H6.1, F21D9.1, gst-11, dos-3, plx-1, mec-12, hil-3, mec-6, M6.11, nssp-22, T25B2.1, T20G5.8, C17G10.3, M199.7, ham-1, C50B8.4, dma-1,
C40A11.2, W10D9.1, F47E1.4, hst-3.2, H25P19.1, nmtn-1, F54C9.3, cest-7, ceh-19, sdz-11, srh-173, aipl-1, mif-4, ZK899.2, F26E4.7, ceh-34, F01F1.15, ntl-11, myrf-1, rom-1, slfl-5, C03C10.2, F17A9.4, F52G2.3, Y17G9B.11,
cutl-28, C39F7.5, Y73F8A.35, zig-4, dzpr-1, klf-2, rfip-2, T04G9.6, nhr-66, F38B6.3, F38B7.3, rars-1, T25D3.4, efl-3, K02E10.6, R09E10.5, gln-5, pha-4, gadr-3, wrm-1, C34C12.12, M04F3.5, cpn-1, sys-1, maph-1.3,
F54E7.9, K11G9.5, srv-1, air-1, fbxb-88, srh-303, asp-4, gipc-1, C03E10.3, T24B8.3, fbxb-44, C43C3.4, F58D2.2, C03B1.14, T12G3.4, W04B5.3, F26F2.8, F54E4.3, ptp-1, F26F12.4, lgc-27, Y47G6A.31, skr-20, Y37A1A.4

Structure: ABaraapapaa
embryonic cell
Identifier: WBbt:0006455
Parent terms: is a embryonic cell
